microRNA set: GO0003854 3 beta hydroxy delta5 steroid dehydrogenase activity
Species: Homo sapiens
Database: miEAA, miRWalk GO mature

microRNAs (4):
- hsa-miR-1-3p
- hsa-miR-193b-3p
- hsa-miR-26b-5p
- hsa-miR-335-5p
